# Arachidonic Acid Metabolism

Organism: Mus musculus
Source: SMPDB, Enrichment Map gene sets
Note: members projected from human orthologs

Genes (28):
Alox15 Alox8 Cyp2e1 Gpx1 Ptges Ptgis Ggt1 Ltc4s Cyp2b10 Ptgs2 Cyp2u1 Ephx2 Alox12b Cyp2c65 Cyp4a32 Tbxas1 Cyp4f17 Cyp4f18 Prxl2b Alox12 Cyp2j6 Akr1c18 Ptgs1 Ptgds Lta4h
Cbr1 Alox5 Cyp4f15

Identifier: SMP0000075
